Organism: Gallus gallus
Source: Gene Ontology annotations
Aspect: biological process
Evidence codes: IBA biological aspect of ancestor; IEA electronic annotation

Genes annotated directly (4):
- SESN2 (sestrin 2): involved in, IBA; IEA
- SESN4 (sestrin 4): involved in, IBA
- SESN3 (sestrin 3): involved in, IBA
- SESN1 (sestrin 1): involved in, IBA

Genes annotated directly: involved in, IEA (8):
EP300, KLHL22, LARS, MTOR, RPTOR, RRAGD, STAMBPL1, UBR1

GO term: cellular response to L-leucine
Any process that results in a change in state or activity of a cell (in terms of movement, secretion, enzyme production, gene expression, etc.) as a result of a L-leucine stimulus.
Identifier: GO:0071233
Parent terms: is a response to L-leucine; is a cellular response to amino acid stimulus; is a cellular response to nitrogen compound; is a cellular response to oxygen-containing compound
